adult olfactory receptor neuron Or88a
Drosophila melanogaster, FlyBase phenotype annotations (phenotypic class, or the anatomical structure affected)

Adult olfactory receptor neuron (ORN) that expresses Or88a (Benton et al., 2025). Its dendrite transduces signals from antennal trichoid sensillum at4 (Couto et al., 2005; Grabe et al., 2016). It responds to a pheromone secreted by males and females (van der Goes et al., 2007). It innervates the antennal lobe glomerulus VA1d bilaterally, fasciculating with the antennal lobe commissure (Kaur et al., 2019). It develops from an Naa precursor (Benton et al., 2025). There are approximately 40-50 on each side (Benton et al., 2025).

Identifier: FBbt:00067057
Synonyms: adult ORN Or88a; odorant receptor neuron Or88a; odorant receptor neuron VA1d; ORN (Or88a); ORN at4C; ORN at4X
Parent terms: is a antennal olfactory receptor neuron of trichoid sensillum; is a bilateral antennal lobe receptor neuron; is a adult pheromone-sensing neuron

Genes whose perturbation gives this phenotype (8):
- Toll-6 (Toll-6): Toll-6<ex13> PMID:25741726
- D (Dichaete): D<89> PMID:22648855; D<107> PMID:22648855
- ham (hamlet): ham<1> (somatic clone) PMID:22197833
- Osi8 (Osiris 8): Osi8<1> (adult stage) PMID:36217142
- Or47b (Odorant receptor 47b): Or47b<unspecified> PMID:31492805
- Sema1a (Semaphorin 1a): Sema1a<k13702> (cell non-autonomous, somatic clone) PMID:17224402
- psidin (phagocyte signaling impaired): psidin<1> (somatic clone) PMID:23152593
- kug (kugelei): kug<N103-2> PMID:39055932
